Organism: Rattus norvegicus
Source: miEAA, GO Annotations indirect mature

microRNAs (1):
rno-miR-98-5p

microRNA set: PUMA-BCL-xl complex (GO:0097143)
